Gene set: BIPOLAR DISORDER
Species: Homo sapiens
Database: Enrichr library GWAS Catalog 2025
Set type: genes mapped to variants associated with a trait
Resource: https://www.ebi.ac.uk/gwas

Genes (574):
FER1L5 ACTN3 RHEBL1 CACNA1C SMAD3 SLC29A2 STIMATE CDAN1 RBM4B NDUFS3 ROS1 RPGRIP1L SEMG2 ZFYVE21 HDAC5 SEMA3G SERINC3 FGFR1 PLEC FGF21 AIFM1 TRAM1L1 SCN2A SACK1E ANKHD1
PPM1M GPAA1 MAMSTR MAPK1 ASAP2 SLC48A1 DBP KPNA4 ACSS2 RPL18 CAMK1D SLC28A1 PI3 LIPT1 CST6 YJEFN3 EXOSC4 F10 ZAR1 HOMER1 ARHGEF15 NEK4 CELF1 TFAP2B GNAQ
TSBP1 SGCG TMEM178B CNN3 LYG1 RFT1 DAGLA ITIH4 GSDMA AUTS2 PHF7 REEP2 AQP10 TFAP2D HIVEP2 ADAD1 NPAS3 HAX1 COX6A1 TLR9 CCS MYH7B NSD3 ZSCAN2 ARNT2
TXNDC9 TLCD4 CDR2L VPS45 JADE2 ZNF385D FAM236A PABPC1L2A CILP2 MYO1A LAMA4 PRSS8 ERBB2 IL21 IL12A IRF2BP2 ZAP70 HOMER2 IMMP2L CFAP221 PRKCA NUF2 FSTL5 PC DPY19L3
LYZL4 GSDME LMAN2L AAGAB CA14 PPM1F SLC10A4 FUT2 ZNF541 GRINA CNNM4 ANKRD13A IL2 SIAE MACROD1 BORCS8 UBE2R2 SLC12A9 TLE4 ARF3 CALB2 PRKAG1 TTBK2 AKAP6 TUBGCP5
SLC4A9 STARD9 QTRT1 RFXANK ACTR1B KBTBD4 LAMP1 ITCH PABPC1L FADS1 HLA-C TFB2M MUSTN1 BCKDK TMEM258 SART1 CPNE8 MCTP1 BTG4 SPATA31H1 CYFIP1 ZDHHC3 MAU2 SRPK2 ITIH3
SMYD3 HAPSTR1 SP4 NR2C2AP MRPL33 RBM4 SNAP91 CCDC87 CNIH2 HROB RPTOR RRS1 OPLAH SLC4A1AP SIRT4 TMEM108 PBRM1 IFT81 GOLGA6L4 PLA2G1B UBAP2 BANF1 ANKRD23 TRIP6 TAGLN2
NPTX1 NDUFA13 ANKS1B DPM1 HAUS2 ZAN PGM5 TSGA10 CIART SPA17 SYNE1 MCHR1 CYP2R1 GRIN2A CD248 LAYN RTN4RL1 EIF1AD NRF1 LRRC3C PHAX HBEGF VKORC1 STK4 FLRT3
RAPGEF3 CCDC121 IFT57 SPHK2 ATP5PD SCTR DDX23 FAM53C GPN3 MARK1 GPR20 SLC44A2 MITD1 DGKH SSBP2 FUT1 NME1-NME2 GAL3ST3 LSM12 TBC1D1 PXN DCST1 CMTR2 TLCD4-RWDD3 CRACDL
SLPI MRPL58 PPIL2 KAT8 NAB2 TENM4 FHIP2A INSYN1 FGF12 CD276 PBXIP1 TOP3B OTUB1 RASGRP1 STAB1 NT5DC2 PEX5L DRD2 SPRED1 LYG2 MRPL11 KDM3B TMEM131 CADM2 SLC8A3
NCOA6 PARP10 PUS7 TWF2 OSBPL3 HOATZ FUS LMBR1L C1QTNF4 F7 RCE1 ATP13A1 ZNF512 VAV3 MBTD1 CNNM3 PACS1 FADS3 CDH13 ALPK3 PPDPF BAP1 KLC2 YIF1A DOCK2
TM6SF2 AP1M2 XRCC3 ASB16 DLC1 PLEKHO1 FRYL GPSM3 MKLN1 ACOT12 BRAF PELI3 ALG14 MAP1LC3A UFSP1 CFAP45 CTC1 RAB1B HDAC7 WNK2 CCDC63 FAM180B CTNNA2 MDFIC2 WDR82
NISCH ITIH1 ANK3 RPS6KA2 ZBTB5 NDUFAB1 PRSS36 RBM14 SERGEF APH1A MYRF PDE3B SPATC1 SPTBN2 SRRT CA11 CDC25C KCNN3 FYN ALAS1 NTN5 LRP1 NFIX ILF3 RPL13
MSRA FKBP2 PYGO2 BABAM2 TMUB2 CACNA1B IGSF9 NOTCH4 CERS6 KIT SYT12 NMUR2 LRRC57 WFDC5 ZCCHC2 DYNLRB1 GMIP RASAL2 PTPMT1 CDKAL1 BICRA TMEM179 UBTF NMB BRMS1
ZNF35 LETM2 ANKRD6 SLC16A5 TRANK1 XPNPEP1 POU3F2 MSI1 COX8A SVEP1 ADO PIGY TMEM42 LRFN4 GGT7 UQCC5 ATP5MJ DNAH1 MRPL30 ZMYND8 TOMM34 HNRNPC SRMS LARGE1 RIN1
NFIA SAR1B BORCS8-MEF2B KIF15 RAB33A GIT2 PTGFR FAM216A NGEF KCTD2 VRK2 RIBC1 TNNC1 ZNF592 CD47 SNAP23 ZDHHC24 CUL4A OSBPL2 DNM2 ATXN3L SNORC CSF3 DPP3 DCTN5
MRTFA HUWE1 PTK6 WDR73 PRKCD WNT1 VXN ACHE BLTP1 PSMA1 KCNS1 DCST2 ZNF502 FADS2 OTUD7B CMKLR1 BBS1 PSMD3 NME2 WFDC12 PABPC1L2B TRIM59 ZCCHC7 FURIN TNKS
ADCY2 TCHP HLF FEN1 DCBLD1 COA8 SF3B2 SLC2A8 BCL11B TP53INP2 MVB12B SHC1 UBAP2L NCAN SPCS1 UTP18 XPNPEP3 GRIK5 GNA14 DDN PALB2 CATSPER1 CKS1B MMP16 PBX4
ADHFE1 THOC1 ANKHD1-EIF4EBP3 HSD17B10 MAP2 THSD7A ADD3 ANP32E GRHPR DNAH11 ATP2B2 HAPLN4 IQCH SUPT7L SFMBT1 PLXNA4 DHRS4 SUGP1 DHH EIF5B SEC11A OR5AU1 GATAD2A KCNG1 ME1
IFT80 GLYCTK SMC1A CTSH PMVK MED24 LPAR2 KIAA1143 PCID2 COX5B ADAM15 G6PC3 DNAJB7 SLAIN2 TOP6BL KLC1 WSCD2 CSRNP3 STAT6 PFDN1 NME1 KMT2E EEF1A2 DLGAP2 ZNF501
PIGU NAP1L2 VIPR1 THRA PFAS MOCS3 ST13 KCNB1 TMEM151A SLC4A1 ATP8B2 GPN1 GARNL3 TTC39B EPHB4 PPP1R13B MGAT4A SPATS2L SLAMF9 GSS GNL3 RBKS RBMS3 ST6GALNAC3 SEMG1
FLAD1 DDX10 TGM4 ANAPC7 COLEC12 RIMS1 PARD6B NEMP1 SMC4 PROZ REV1 NPAS4 CTSF KCNQ2 ZMIZ1 PAN3 WNT10B RND1 CNKSR2 ZBTB7B GLTP KANSL3 ZNF804A MAD1L1 TSSK6
ARPC3 TUBA1B CACNB2 STIMATE-MUSTN1 PEBP4 PIGM PRSS3 INSYN2B RBX1 SLC25A17 PAX5 LENEP ELF4 RASIP1 YPEL1 SLIT1 MRPS33 GLT8D1 ARMC7 RPA1 IZUMO1 FYRD1 ATXN7L3 SHANK2
